Organism: Homo sapiens
Source: Enrichr library Jensen COMPARTMENTS
Set type: proteins located in a subcellular compartment
Resource: http://compartments.jensenlab.org/

Genes (50):
ACTN4, AKT1, AMTN, ATP8B1, BCAR1, CD151, COL17A1, CRK, CSK, CSNK2A1, CTSF, CYP1A2, DAG1, DHDDS, DOCK1, DST, ENO1, FBLN1, FBN1, FGF3, FGF4, FGFR3, GLIS2, HSPG2, ITGA3,
ITGA6, ITGB1, ITGB4, LAMA1, LAMA5, LAMB1, LAMC1, LGALS3, LGALS3BP, MAP2K6, MMP10, NBEAL2, NID1, NID2, NTN1, OCIAD1, PBK, PHYH, RBMY1A1, SDC4, SDK1, SHH, TNC, UBE2I, VTN

Gene list: laminin-10 complex
